# X-linked panhypopituitarism

Organism: Homo sapiens
Source: Alliance of Genome Resources disease annotations
Evidence codes: IAGP association of genotype and phenotype; IEA electronic annotation

A combined pituitary hormone deficiency that has material basis in duplications in the SOX3 gene on chromosome Xq27.1.

Associated genes (2):
- SOX3 (SRY-box transcription factor 3): implicated, IAGP
- SOX1 (SRY-box transcription factor 1): implicated via orthology, IEA based on SoxN (Dme)

Identifier: DOID:0111779
Synonyms: PHPX; pituitary dwarfism IV
Parent terms: is a X-linked monogenic disease; is a combined pituitary hormone deficiency
